Organism: Caenorhabditis elegans
Source: WormEnrichr library Coexpression Predicted GO Biological Process 2018
Set type: genes predicted for the term from their co-expression with genes already linked to it

Genes (200):
C14C10.1, R102.4, F22B3.8, pck-3, Y69E1A.3, mecr-2, F56F10.1, ZC581.7, C08F8.6, tatn-1, C05C12.1, C50F4.10, dhhc-12, haf-4, W06F12.3, har-1, C49C8.1, AC3.5, F59A6.4, B0524.2, aman-3, T19D12.5, snf-5, catp-4, cysl-1,
ZK507.3, spe-15, ant-1.4, tag-191, spe-41, fis-1, C18H7.4, wht-5, acaa-2, Y116A8C.24, T25B9.4, C55C3.4, ctl-1, R09F10.1, gpd-3, his-70, T21G5.1, hgo-1, acdh-8, ftn-2, ctl-2, gst-10, haao-1, cth-2, C38H2.2,
gsp-3, C14A4.13, K11C4.1, alg-3, F25F2.1, C01B10.3, bas-1, ZK354.2, Y38F2AR.12, F33D11.7, wht-4, C27D6.11, F09E5.3, ZK550.6, F37A4.5, F26E4.5, kynu-1, C02G6.2, C06A8.6, T05F1.8, T06C10.3, M05D6.1, got-1.2, bre-1, Y92H12A.2,
dif-1, aldo-1, tag-344, asb-2, W02B12.12, scrm-6, scrm-5, kin-24, T05C12.1, cysl-2, kin-26, C27D8.1, F36H12.9, H05L14.1, F41G3.5, ttbk-2.1, pcp-2, ech-8, F59A3.8, F56F4.3, K07A3.3, rhr-1, alg-4, hpd-1, dhs-28,
ZK666.8, pgp-3, C25A8.5, spe-55, dao-3, R13H9.6, C55A6.7, T05A7.6, atf-4, sgk-1, F57B9.8, F26A1.3, cyc-2.2, T15B12.2, tmem-135, ttbk-2.2, gcy-12, rnh-1.1, F38E1.3, K09B11.5, glo-4, spe-4, daf-22, ZK970.8, gas-1,
C17C3.1, B0218.5, kin-5, R11E3.1, C45E5.1, gsp-4, C35E7.10, nkb-2, scrm-7, kin-21, dpyd-1, kmo-1, oatr-1, C31H2.4, ZK354.6, prx-5, abt-1, spe-8, clp-6, nhr-8, tdo-2, Y7A5A.1, ttbk-8.2, spe-10, K09E4.1,
F53C3.1, amt-4, T11F8.4, C28A5.6, F32B4.2, F21F3.2, gst-42, cpb-2, B0207.7, C34B2.3, gskl-2, maoc-1, F35C11.3, C26B9.5, Y52D5A.2, gta-1, Y38H8A.4, ZC581.2, fer-1, frk-1, C10G11.8, K07E3.4, ttbk-8.1, spe-21, snf-2,
pah-1, gob-1, wht-8, ctsa-2, R11F4.1, C27A7.5, Y43C5B.2, C55B7.10, kmo-2, ZK622.1, slc-17.5, ant-1.3, nlp-31, apy-1, asg-2, F07A11.5, T25B9.5, spe-6, M7.7, C09D4.3, cdf-2, cdc-25.4, K06H7.8, msp-77, gpd-2

Gene list: cysteine biosynthetic process (GO:0019344)
